Heart Defects Congenital
Homo sapiens, miEAA, miRWalk Diseases mature

microRNAs (2):
- hsa-miR-802
- hsa-miR-155-5p
